# Abnormality of the chin

Organism: Homo sapiens
Source: Human Phenotype Ontology gene annotations
Further genes annotated only to more specific terms: 430

An abnormality of the chin, i.e., of the inferior portion of the face lying inferior to the lower lip and including the central prominence of the lower jaw.

Genes with this phenotype in their diseases (4):
- KNSTRN (kinetochore localized astrin (SPAG5) binding protein): Combined immunodeficiency with facio-oculo-skeletal anomalies (ORPHA:221139, frequent)
- PIK3CD (phosphatidylinositol-4,5-bisphosphate 3-kinase catalytic subunit delta): Combined immunodeficiency with facio-oculo-skeletal anomalies (ORPHA:221139, frequent)
- BRAF (B-Raf proto-oncogene, serine/threonine kinase): Noonan syndrome 7 (OMIM:613706, 2/5)
- LRP1 (LDL receptor related protein 1): Atrophoderma vermiculata (ORPHA:79100, frequent)

Identifier: HP:0000306
Parent terms: is a Abnormality of the face
Child terms with annotated genes: Mandibular prognathia (226); Pointed chin (150); Short chin (77); Dimple chin (20); Cleft of chin (3); Broad chin (16); Chin with horizontal crease (10); Chin with H-shaped crease (5); Tall chin (10)
